GPI anchor metabolic process
Canis lupus familiaris, Gene Ontology annotations

The chemical reactions and pathways involving glycosylphosphatidylinositol anchors, molecular mechanisms for attaching membrane proteins to the lipid bilayer of cell membranes. Structurally they consist of a molecule of phosphatidylinositol to which is linked, via the C-6 hydroxyl of the inositol, a carbohydrate chain. This chain is in turn linked to the protein through an ethanolamine phosphate group, the amino group of which is in amide linkage with the C-terminal carboxyl of the protein chain, the phosphate group being esterified to the C-6 hydroxyl of the terminal mannose of the core carbohydrate chain.

Identifier: GO:0006505
Synonyms: glycosylphosphatidylinositol metabolic process; glycosylphosphatidylinositol metabolism; GPI anchor metabolism
Parent terms: is a glycerophospholipid metabolic process; is a glycolipid metabolic process
Child terms with annotated genes: GPI anchor biosynthetic process (26)
Aspect: biological process
Evidence codes: IEA electronic annotation

Genes annotated directly: involved in, IEA (5):
PGAP1, PGAP3, PIGM, PIGW, PIGX

Further genes annotated to more specific terms (22):
ARV1, CWH43, DPM1, DPM2, MPPE1, PGAP2, PGAP4, PIGB, PIGC, PIGF, PIGG, PIGH, PIGK, PIGL, PIGN, PIGO, PIGP, PIGQ, PIGS, PIGU, PIGV, PIGZ
